# COGNITIVE DISORDER

Organism: Homo sapiens
Source: Enrichr library Jensen DISEASES Curated 2025
Set type: genes associated with a disease
Resource: http://diseases.jensenlab.org/

Genes (36):
- ZDHHC8 (zDHHC palmitoyltransferase 8)
- OPN4 (opsin 4)
- ABCA13 (ATP binding cassette subfamily A member 13)
- GABRR3 (gamma-aminobutyric acid type A receptor subunit rho3)
- DRD2 (dopamine receptor D2)
- CHMP2B (charged multivesicular body protein 2B)
- GABRR1 (gamma-aminobutyric acid type A receptor subunit rho1)
- GABRB3 (gamma-aminobutyric acid type A receptor subunit beta3)
- GABRA5 (gamma-aminobutyric acid type A receptor subunit alpha5)
- SNCB (synuclein beta)
- HTR2A (5-hydroxytryptamine receptor 2A)
- RTN4R (reticulon 4 receptor)
- NRXN1 (neurexin 1)
- SYN2 (synapsin II)
- GABRB1 (gamma-aminobutyric acid type A receptor subunit beta1)
- OLIG2 (oligodendrocyte transcription factor 2)
- MAPT (microtubule associated protein tau)
- CRY2 (cryptochrome circadian regulator 2)
- YWHAE (tyrosine 3-monooxygenase/tryptophan 5-monooxygenase activation protein epsilon)
- DGCR2 (DiGeorge syndrome critical region gene 2)
- C4A (complement C4A (Chido/Rodgers blood group))
- APOE (apolipoprotein E)
- GABRA4 (gamma-aminobutyric acid type A receptor subunit alpha4)
- COMT (catechol-O-methyltransferase)
- NOS1AP (nitric oxide synthase 1 adaptor protein)
- SNCA (synuclein alpha)
- DGCR8 (DGCR8 microprocessor complex subunit)
- NPAS2 (neuronal PAS domain protein 2)
- GRN (granulin precursor)
- PER2 (period circadian regulator 2)
- ABCB7 (ATP binding cassette subfamily B member 7)
- CLOCK (clock circadian regulator)
- TOP3B (DNA topoisomerase III beta)
- AKT1 (AKT serine/threonine kinase 1)
- APP (amyloid beta precursor protein)
- SLC6A4 (solute carrier family 6 member 4)
